Organism: Mus musculus
Source: RegNetwork

Targets (198):
Tgif1 4930517O19Rik Klhl7 Acvr2a Cct3 Tmcc1 Mup5 Cdc42bpb Hmgb3 Wdr91 Hectd4 Tcf15 Cabs1 Pmp2 Nox4 Zfp410 Rpp25l Zpbp2 Tmem167b Gm5142 Dnaja3 8030451A03Rik Hpn Nkx2-9 Apex1
Lhx3 Adarb2 Gbe1 Arl15 Pate9 Nrip3 Ncbp3 Nxnl2 Bcl7a Rab2a BC048403 Cldn10 Hmmr Tmem134 Osgin2 Nos1 Klhdc9 Gpx7 Asic2 Flot1 Spmip8 Jmjd7 Dync2i1 Ndufb5 Isl1
Wdr95 Lingo2 Nr1h2 Dhx9 Hmgcr Tbkbp1 Lyzl4 Brinp2 Sox9 Ccdc163 Bcl11a Nanog Pou5f1 Speer4a1 Itsn1 Itgb4 Srpk1 Lepr Adgra3 Satb2 Enpp1 Spmip6 Dlk1 Cops8 Ube2d1
Mthfd1 Ssh2 Spns1 Tent2 Ccdc80 Kcnd3 Ass1 Gtf2e2 Cd55 Ctdnep1 Luzp2 Them5 Cdh7 Men1 Fut9 Hspa8 Resp18 Usp3 Onecut2 Nhp2 Nek11 Ddx46 Sh3kbp1 Ccdc42 Tmco5a
Cabcoco1 Bpifa5 Zfp511 Fmnl2 Slc22a28 Wdfy3 Kcnip1 Lrrc45 E2f3 Pdap1 Atp12a Slc22a30 Rassf2 Zfp654 4921539E11Rik Plagl2 Hprt1 Gzmb Lonrf1 B230217C12Rik Ddx31 Trim8 Riiad1 Dhrs3 Sf1
Hnf1b Grm7 Cplane1 Il20 Tmem98 Speer4d Ankrd49 Drosha Ggt5 Slc4a4 Ttn A630023P12Rik Mup20 Macrod2 Atp6v0d1 Stard3nl Trpc3 Slc30a4 Xdh Ylpm1 Prelid1 Mrpl21 Izumo1r Megf11 Gstcd
Dlc1 Cdk13 Atp2c1 Dpf2 Snta1 Krt10 Mill1 Gm5478 Efnb1 D430041D05Rik Snx17 Ythdc1 Cnnm2 Mtmr3 Trf Mast4 Lmcd1 Wbp11 Prb1b Tbata Serpinh1 Rasgef1c Notch4 Glipr1l2 Trpm3
Rnf214 Tspan7 Gm904 Aldh1a1 Zfp384 Rabgap1l Btbd8 2310002L09Rik Prima1 Prcc Il24 Smad1 Eme1 Ceacam1 Raet1d Dnttip1 Dcaf1 Cd207 Lyzl6 Cnnm1 Zfp704 Calcb Tln1

Regulator: mmu-miR-470-5p
